# positive regulation of smooth muscle cell apoptotic process (GO:0034393)

Organism: Mus musculus
Source: miEAA, GO Annotations indirect mature

microRNAs (16):
mmu-miR-136-5p mmu-miR-466l-5p mmu-miR-21a-5p mmu-miR-466i-5p mmu-miR-290a-5p mmu-miR-92a-3p mmu-miR-297a-5p mmu-miR-7b-5p mmu-miR-146a-5p mmu-miR-125a-5p mmu-miR-26a-5p mmu-miR-466d-5p mmu-miR-758-3p mmu-miR-466k mmu-miR-292a-5p mmu-miR-615-5p
